Transcription factor: SATB2 (SATB homeobox 2)
Species: Homo sapiens
Database: ChEA3 tissue library, muscle
Content: genes co-expressed with the factor in samples of this tissue

Co-expressed genes (300):
CRACR2A, MYB, CR2, GNE, ERN2, ZG16, EHF, TNFRSF11A, PLAC8, B3GALT5, NXPE1, XYLB, SLC35A3, DQX1, ZNF215, FRYL, POF1B, MS4A12, TRIM15, SLC26A2, TRIM40, CASP8, BEST2, CA1, GCNT3,
LRRC31, MUC5AC, RP11-172C16.4, SLC26A3, CEACAM7, PIGR, NXPE4, AC098826.5, FAM177B, KRT20, TSPAN1, CFTR, B3GNT3, FCGBP, GPR15LG, QTRT1P1, GALNT4, FAM3D, LGALS4, C9orf152, SACK1E, IGHA2, ADTRP, SLC17A4, CEACAM5,
JCHAIN, ADAMDEC1, CDH17, TMPRSS2, B3GNT6, AC069513.1, NR1I2, TFCP2L1, STK4, RETNLB, MUC4, MUC5B, BNIP3P4, IGKC, MUC12, ATP2C2, MUC2, GPX2, AC233755.1, EPS8L3, IGHA1, CEACAM6, IGLC2, OLFM4, TMIGD1,
PDCD4, SPINK4, IPMK, IGKV1-9, GUCA2A, GPR15, PLS1, GPR160, ABCC3, MUC17, CH17-224D4.2, AC000111.4, IGHV3-72, IGKV3-20, IGHJ5, TRIM14, IGHJ4, IGHV3-21, IGHV1-18, SLC44A4, AGR2, IGHV1-69-2, TRABD2A, HAUS6, CEACAM1,
NOX1, CTD-2007N20.1, CH17-60O17.5, PHGR1, ELF3, IGHV3-7, IGHV4-39, TRPM6, MS4A1, REG4, ATOH1, IGKV3-11, MUC13, CLCA1, IGHJ3P, IGLV2-14, TMED8, CAPN8, LA16C-13E4.3, IGKV3-15, IGHV1OR15-4, RP11-361C13.1, IGHV4-59, IGKV1-5, SLC30A10,
AIFM3, RP11-747H7.1, TRIM31, CLCA4, IGLV3-1, IGLC3, CEP152, AGR3, CEP135, IGKV1-6, CDHR1, IGKV1D-39, TCP11L1, SCNN1B, IGHV3-23, CLDN8, TMPRSS4, IGLV2-8, TRIM38, DIS3, SYTL4, CLRN3, SOAT1, PTPN22, TFF3,
TFPI, A1CF, SLC6A7, LRRC34, MISP, FMN1, ELAPOR1, LY75, IGHV1-69, RP11-460N11.2, TC2N, LEFTY1, AP3B1, UMPS, CLDN3, IGKV1-12, TTF2, IGHV3-48, PAXIP1, FXYD3, WDR3, ISX, GCC2, PDZD8, ST6GALNAC1,
CAPN13, MOB1A, PRR15L, QTRT2, IGHV3-15, AC009237.8, MTAP, HERC4, HHLA2, IGKV1-17, RAD17P1, EIF2AK2, DOCK7, TUT7, PTBP3, RGS17, TDP1, CHEK2, IGHV4-61, PHLPP2, MCM9, HNF4G, HNF4A, NUP50, ADAT2,
ACAP2, UBA6, IGHV3-74, IGLV2-11, ATR, MRE11, B3GNT7, FKTN, MUC3A, AOC1, SLC39A11, GNAI3, TMOD3, AVL9, IGHV3-11, IGHG4, INSL5, AC159540.14, GK5, LRRC58, NHERF4, MAP7, IGHV4-34, BAZ1A, ARL14,
CD2AP, FAR2, FUT3, IGHV4-28, HNRNPA1P17, AHI1, WDR75, IQGAP1, IGLC1, CHEK1, SRPK1, CENPI, IGKV1-33, CENPK, PRDM1, SLC44A1, PRELID3B, SOCS4, MIS18BP1, KIF13B, LRRC37A4P, STIL, GPA33, HELLS, TRIM4,
RAD51B, HPS3, IGLV7-43, IGHV1-2, LCN2, SLC30A4, PARN, LRATD1, SLC25A24, ANO7, STAMBPL1, IGKV4-1, ARHGEF35, GALNT3, UTP25, TNPO1, SLC24A1, DUSP18, FMN2, FABP1, DUXAP9, HACD3, IGHJ2, CDCA4P2, ATAD5,
IGKJ4, INSYN2A, TTC39B, DHX8, UTP6, FIRRM, IRAK4, RP11-203L2.3, BRIP1, IGLV1-47, PDS5A, DOCK5, MED23, TTPAL, ZNF736, INTS6, SYTL2, ZNF621, PCLAF, SMC6, SPAG1, C5orf34, MOCOS, SP100, BRCA2
